peptidyl-arginine methylation, to symmetrical-dimethyl arginine
Xenopus tropicalis, Gene Ontology annotations

The process of methylation of peptidyl-arginine to form peptidyl-N(omega),N'(omega)-dimethyl-L-arginine.

Identifier: GO:0019918
Parent terms: is a peptidyl-arginine omega-N-methylation
Aspect: biological process
Evidence codes: ISS sequence or structural similarity

Genes annotated directly (1):
- ndufaf7 (NADH:ubiquinone oxidoreductase complex assembly factor 7): acts upstream of or within, ISS
